Organism: Candida albicans SC5314
Source: Gene Ontology annotations
Aspect: biological process
Evidence codes: IBA biological aspect of ancestor

Genes annotated directly (1):
- TEP1 (putative phosphatidylinositol-3,4,5-trisphosphate 3-phosphatase): involved in, IBA

GO term: regulation of phosphatidylinositol 3-kinase/protein kinase B signal transduction
Any process that modulates the frequency, rate or extent of phosphatidylinositol 3-kinase/protein kinase B signal transduction.
Identifier: GO:0051896
Synonyms: regulation of phosphatidylinositol 3-kinase signaling/protein kinase B signal transduction; regulation of PI3K-PKB/Akt pathway; regulation of PI3K/Akt signal transduction; regulation of PI3K/PKB signal transduction
Parent terms: is a regulation of intracellular signal transduction
Regulates: regulates phosphatidylinositol 3-kinase/protein kinase B signal transduction
